cellular amide metabolic process (GO:0043603)
Danio rerio, FishEnrichr library GO Biological Process 2018

Set type: genes annotated to a Gene Ontology biological process

Genes (26):
ormdl3, pm20d1.2, smpd2b, aebp1a, cpda, thop1, cpm, cpn1, cpdb, napepld, btd, nit2, si:ch73-1a9, hcrtr2, cpxm1b, nln, si:ch1073-459j12, ormdl1, mipepa, cpz, cpxm1a, asah2, smpd2a, ggh, ormdl2,
cpe
